Organism: Homo sapiens
Source: Enrichr library BioPlex 2017
Set type: proteins that physically interact with the named protein or belong to its complex
Resource: http://bioplex.hms.harvard.edu/

Genes (32):
- PCGF6 (polycomb group ring finger 6)
- TULP3 (TUB like protein 3)
- TCF25 (TCF25 ribosome quality control complex subunit)
- LCOR (ligand dependent nuclear receptor corepressor)
- KHDRBS2 (KH RNA binding domain containing, signal transduction associated 2)
- NUAK2 (NUAK family kinase 2)
- RSBN1 (round spermatid basic protein 1)
- YAF2 (YY1 associated factor 2)
- PLEKHO1 (pleckstrin homology domain containing O1)
- POTEC (POTE ankyrin domain family member C)
- ARHGEF6 (Rac/Cdc42 guanine nucleotide exchange factor 6)
- IFT43 (intraflagellar transport 43)
- ERCC3 (ERCC excision repair 3, TFIIH core complex helicase subunit)
- UBE2E3 (ubiquitin conjugating enzyme E2 E3)
- PAK5 (p21 (RAC1) activated kinase 5)
- RBPJ (recombination signal binding protein for immunoglobulin kappa J region)
- ACD (ACD shelterin complex subunit and telomerase recruitment factor)
- TCEAL1 (transcription elongation factor A like 1)
- TRIM35 (tripartite motif containing 35)
- PHF7 (PHD finger protein 7)
- RYBP (RING1 and YY1 binding protein)
- GAS2L1 (growth arrest specific 2 like 1)
- NKAP (NFKB activating protein)
- PLEKHG5 (pleckstrin homology and RhoGEF domain containing G5)
- MEAF6 (MYST/Esa1 associated factor 6)
- ZBTB44 (zinc finger and BTB domain containing 44)
- TSEN15 (tRNA splicing endonuclease subunit 15)
- ARL6IP4 (ARF like GTPase 6 interacting protein 4)
- PJA1 (praja ring finger ubiquitin ligase 1)
- CEP83 (centrosomal protein 83)
- FAM170A (family with sequence similarity 170 member A)
- POTEB (POTE ankyrin domain family member B)

Gene set: USP7
